Disease: Bamforth-Lazarus syndrome
Species: Danio rerio
Database: Alliance of Genome Resources disease annotations
Description: A hypothyroidism that is characterized by thyroid dysgenesis, cleft palate, spiky hair and bifid epiglottis, has material basis in homozygous mutation in the FKHL15 gene on chromosome 9q22.
Identifier: DOID:0050655
Synonyms: athyroidal hypothyroidism with spiky hair and cleft palate; Bamforth syndrome; BAMLAZ; Hypothyroidism cleft palate; hypothyroidism, thyroidal or athyroidal, with spiky hair and cleft palate; thyroidal hypothyroidism with spiky hair and cleft palate
Parent terms: is a hypothyroidism; is a hair disease; is a cleft palate; is a Multiple Abnormalities
Evidence codes: IEA electronic annotation

Associated genes (1):
- foxe1 (forkhead box E1): implicated via orthology, IEA based on FOXE1 (Hsa), Foxe1 (Mmu)
